Organism: Xenopus tropicalis
Source: Gene Ontology annotations
Aspect: biological process
Evidence codes: IBA biological aspect of ancestor; IEA electronic annotation

Genes annotated directly (2):
- vars1: acts upstream of or within, IEA | involved in, IBA
- vars2: acts upstream of or within, IEA | involved in, IBA

GO term: valyl-tRNA aminoacylation
The process of coupling valine to valyl-tRNA, catalyzed by valyl-tRNA synthetase. The valyl-tRNA synthetase is a class-I synthetase. The activated amino acid is transferred to the 2'-OH group of a valine-accetping tRNA. The 2'-O-aminoacyl-tRNA will ultimately migrate to the 3' position via transesterification.
Identifier: GO:0006438
Parent terms: is a tRNA aminoacylation for protein translation
